Transcription factor: YBX1 (Y-box binding protein 1) (part 2 of 2)
Species: Homo sapiens
Database: TFLink, small- and large-scale evidence

Targets, continued:
MFSD1, MFSD2A, MGAM2, MGAT1, MGAT4B, MGAT4D, MGAT5B, MGP, MGST1, MGST3, MIA, MIB1, MICAL2, MICU1, MID1, MID1IP1, MID2, MIGA2, MIMS2, MINAR1, MINDY3, MINPP1, MIR646HG, MIR9-1HG, MITF,
MKI67, MKNK1, MKRN1, MKS1, MLANA, MLEC, MLF1, MLH3, MLLT3, MLNR, MLPH, MMADHC, MMP13, MMP15, MMP16, MMP19, MMP2, MMP24, MMP26, MMP28, MMP9, MNAT1, MNMIP1, MNX1, MOAP1,
MOB4, MOCOS, MOCS1, MOCS2, MOG, MOGAT2, MON1B, MORC2, MORC3, MORC4, MORN4, MOSPD1, MOSPD3, MOXD1, MPHOSPH8, MPHOSPH9, MPI, MPND, MPP3, MPP7, MPPED1, MPRIP, MPZ, MPZL1, MPZL2,
MRFAP1, MRGPRX1, MRGPRX2, MRGPRX4, MRO, MRPL1, MRPL17, MRPL24, MRPL33, MRPL38, MRPL39, MRPL42, MRPS14, MRPS15, MRPS18A, MRPS2, MRPS21, MRPS22, MRPS23, MRPS25, MRPS28, MRPS31, MRPS35, MRPS5, MS4A1,
MS4A10, MS4A13, MS4A15, MS4A3, MS4A7, MS4A8, MSH2, MSI1, MSL3, MSLN, MSMB, MSMO1, MSN, MSRA, MSRB2, MSX2, MT1E, MT1X, MT2A, MTA3, MTARC2, MTCL2, MTCL3, MTERF1, MTFP1,
MTFR1, MTFR2, MTG1, MTG2, MTHFD1L, MTHFSD, MTIF3, MTM1, MTMR11, MTMR4, MTMR7, MTMR8, MTMR9, MTNR1B, MTPAP, MTR, MTRES1, MTRF1, MTSS1, MTUS1, MTUS2, MUC13, MUC15, MUC16, MUC20,
MUC21, MUC4, MUCL1, MUCL3, MUL1, MUSK, MUSTN1, MVB12B, MVD, MVP, MXD4, MXI1, MYBPC2, MYBPHL, MYCN, MYF5, MYF6, MYH6, MYH7, MYH7B, MYL11, MYL4, MYL6, MYLIP, MYO10,
MYO18A, MYO18B, MYO1A, MYO1C, MYO1F, MYO1G, MYO3A, MYO3B, MYO7A, MYO9B, MYOCD, MYOF, MYOM2, MYOM3, MYORG, MYOZ1, MYOZ2, MYOZ3, MYPN, MYRIP, MYT1, N4BP1, N4BP2L2, NAA15, NAALADL1,
NADSYN1, NAE1, NAGLU, NAGPA, NAIP, NANOS2, NANP, NAP1L2, NAPEPLD, NAPG, NAPRT, NARS2, NASP, NAT1, NAT2, NAT8B, NATD1, NAV1, NAV2, NBAS, NCAM2, NCAN, NCAPG2, NCAPH, NCEH1,
NCF1, NCF2, NCF4, NCK2, NCKAP1, NCKIPSD, NCLN, NCMAP, NCOA3, NCOA6, NCOA7, NCR1, NCR2, NCR3, NCR3LG1, NDEL1, NDNF, NDRG1, NDST1, NDST3, NDST4, NDUFA5, NDUFAF1, NDUFAF2, NDUFB4,
NEBL, NECAB2, NECAP1, NECTIN1, NECTIN2, NECTIN3, NEDD4L, NEDD9, NEFL, NEGR1, NEK1, NEK3, NEK4, NEK5, NEK9, NELL1, NELL2, NEMF, NENF, NEU2, NEURL4, NEUROD1, NEUROD2, NEUROD4, NEUROG2,
NFASC, NFATC2IP, NFATC3, NFATC4, NFE2, NFIA, NFIX, NFKB1, NFKBIA, NFRKB, NFU1, NGB, NGF, NGRN, NHEJ1, NHERF2, NHERF4, NHLH1, NHLH2, NHLRC1, NHP2, NHS, NHSL3, NIBAN1, NIFK,
NINJ2, NIPA2, NIPAL2, NIPAL3, NIPSNAP3B, NIT2, NKAIN1, NKAIN2, NKD1, NKG7, NKRF, NKX2-2, NKX2-3, NKX2-8, NLGN3, NLRC4, NLRP1, NLRP10, NLRP11, NLRP13, NLRP3, NLRX1, NMBR, NMD3, NME6,
NMNAT2, NMNAT3, NMRK2, NMT2, NNAT, NOC3L, NOD2, NOG, NOL11, NOL12, NOL3, NOL4L, NOMO1, NOMO2, NOMO3, NONO, NOP2, NOP53, NOS1, NOS3, NOSTRIN, NOTCH3, NOTCH4, NOVA1, NOXRED1,
NPAS3, NPAS4, NPBWR1, NPBWR2, NPC1L1, NPEPL1, NPFF, NPFFR1, NPFFR2, NPNT, NPPA, NPR3, NPSR1, NPY1R, NPY2R, NPY4R, NQO2, NR0B2, NR1D2, NR1H3, NR1H4, NR1I3, NR2C1, NR2C2AP, NR2E3,
NR4A1, NR4A3, NR6A1, NRAS, NRBF2, NRCAM, NRDC, NRG2, NRG3, NRGN, NRM, NRN1L, NRROS, NRSN2, NRXN1, NRXN3, NSD2, NSDHL, NSFL1C, NSMCE1, NSMCE2, NSMCE3, NSMCE4A, NSRP1, NSUN4,
NSUN5, NSUN6, NT5C1A, NT5C2, NTAQ1, NTF3, NTMT1, NTNG1, NTNG2, NTPCR, NTRK2, NUB1, NUBP1, NUBPL, NUCKS1, NUCLEOLIN, NUDC, NUDT10, NUDT15, NUDT16, NUDT17, NUDT18, NUDT4, NUDT4B, NUP133,
NUP210L, NUP214, NUP54, NUP58, NUP85, NUPR1, NUS1, NVL, NXF2, NXPE3, NXPH2, NXPH3, NXT1, NYX, OAF, OAS3, OASL, OAT, OAZ2, OCA2, ODAD4, ODAM, ODC1, OGDHL, OGG1,
OGT, OLFML1, OLFML3, OLIG1, OLIG2, OLIG3, OMA1, OMP, ONECUT2, OPA3, OPALIN, OPHN1, OPLAH, OPN1MW, OPN1MW2, OPN1MW3, OPN1SW, OPRD1, OPRK1, OPTC, OR10A7, OR10AD1, OR10C1, OR10G3, OR11A1,
OR11H4, OR11L1, OR13C3, OR13F1, OR13J1, OR1J2, OR1J4, OR1K1, OR1S1, OR2A4, OR2A5, OR2A7, OR2AG1, OR2B11, OR2G3, OR2G6, OR2L13, OR2S2, OR2T11, OR2T27, OR2T5, OR2V2, OR2Y1, OR2Z1, OR3A1,
OR3A2, OR4B1, OR4D10, OR4F6, OR4K14, OR4S1, OR4X1, OR4X2, OR51A7, OR51D1, OR51E1, OR51I1, OR51M1, OR51Q1, OR51S1, OR52B2, OR52E2, OR52K2, OR52M1, OR52W1, OR56A1, OR56A3, OR5A1, OR5C1, OR5K4,
OR5P3, OR6B2, OR6B3, OR6K2, OR6S1, OR6T1, OR7A17, OR7C1, OR7C2, OR7G1, OR7G2, OR7G3, OR8B12, OR8B8, OR8D1, OR8D4, OR8S1, OR9I1, OR9Q1, ORM1, ORM2, ORMDL3, OS9, OSBPL10, OSBPL2,
OSBPL8, OSBPL9, OSCP1, OSGEPL1, OTUD6A, OTUD7B, OTX2, OVCA2, OXA1L, OXSM, OXTR, P2RX1, P2RX4, P2RX7, P2RY11, P2RY8, P3H2, P4HA2, P4HA3, P4HB, PAAT, PABIR1, PABIR3, PACSIN3, PADI1,
PADI2, PADI4, PAEP, PAFAH1B1, PAFAH2, PAG1, PAGE2, PAGE5, PAGR1, PAK1, PAK1IP1, PAK4, PAK6, PALM2AKAP2, PALMD, PALS1, PALS2, PAMR1, PANK1, PANK2, PAPLN, PAPOLG, PAPPA2, PAQR5, PAQR6,
PAQR7, PARD3B, PARD6B, PARM1, PARP14, PARP2, PARP6, PARS2, PARVA, PARVB, PARVG, PATE2, PATL1, PAX4, PAX5, PAX7, PAX8, PAX9, PBK, PBX3, PBXIP1, PC, PCARE, PCBP1, PCBP3,
PCCA, PCDH1, PCDH10, PCDH11Y, PCDH12, PCDH17, PCDH18, PCDH7, PCDH8, PCDH9, PCDHAC2, PCDHB1, PCDHB15, PCDHB3, PCDHB5, PCDHB7, PCDHB9, PCDHGA3, PCDHGA4, PCDHGB1, PCDHGB2, PCDHGB3, PCDHGB4, PCDHGB5, PCDHGC4,
PCDHGC5, PCED1B, PCF11, PCGF3, PCK1, PCK2, PCLAF, PCNX2, PCSK2, PCSK6, PCYT1B, PCYT2, PDCD1LG2, PDCD4, PDCD7, PDCL, PDE11A, PDE4A, PDE4B, PDE4C, PDE4D, PDE7A, PDE7B, PDE8B, PDGFC,
PDGFRA, PDGFRL, PDHA2, PDIA3, PDIA4, PDK2, PDLIM1, PDLIM3, PDLIM4, PDLIM5, PDP1, PDPK1, PDPN, PDPR, PDSS2, PDYN, PDZD8, PDZK1, PDZK1IP1, PDZRN3, PEA15, PEAK3, PECAM1, PEF1, PELI2,
PEMT, PER3, PEX11B, PEX12, PEX19, PEX26, PEX6, PFDN1, PFDN4, PFDN5, PFKFB1, PGA5, PGAM4, PGAP1, PGBD3, PGBD5, PGC, PGD, PGF, PGGT1B, PGK1, PGLS, PGLYRP1, PGLYRP4, PGM1,
PGM2, PGRMC1, PGRMC2, PHACTR3, PHAX, PHB1, PHC3, PHF1, PHF11, PHF12, PHF14, PHF20L1, PHGDH, PHKA1, PHKA2, PHKG1, PHLDB1, PHLDB2, PHLDB3, PHOSPHO2, PHOX2A, PHOX2B, PHRF1, PHTF1, PHYHIP,
PHYHIPL, PI16, PI4K2A, PIANP, PIAS2, PIAS3, PICALM, PICK1, PID1, PIEZO2, PIGC, PIGH, PIGK, PIGN, PIGR, PIGS, PIGT, PIGV, PIGZ, PIK3AP1, PIK3C2A, PIK3C2B, PIK3CA, PIK3CB, PIK3CG,
PIK3IP1, PIK3R1, PIK3R5, PIK3R6, PIKFYVE, PIM3, PIMREG, PIP4K2A, PIP4P1, PIP4P2, PIP5K1A, PIPOX, PIR, PISD, PITPNC1, PITPNM3, PITX1, PITX2, PIWIL1, PIWIL3, PKD1L2, PKD2, PKD2L2, PKHD1, PKLR,
PKM, PKN1, PKN2, PKP1, PLA1A, PLA2G1B, PLA2G2F, PLA2G4B, PLA2G4F, PLA2G5, PLA2R1, PLAAT2, PLAT, PLAU, PLCB2, PLCB3, PLCD4, PLCE1, PLCG1, PLCH1, PLCXD2, PLEK2, PLEKHA1, PLEKHA5, PLEKHA7,
PLEKHF1, PLEKHG4B, PLEKHG5, PLEKHG6, PLEKHG7, PLEKHM1, PLEKHO2, PLEKHS1, PLGRKT, PLIN1, PLIN3, PLP1, PLPP4, PLPP6, PLPP7, PLPPR2, PLRG1, PLSCR2, PLVAP, PLXDC1, PLXNA2, PLXNC1, PMF1, PMP22, PMPCB,
PMVK, PNCK, PNLDC1, PNLIPRP2, PNMA6A, PNN, PNOC, PNPLA1, PNPLA6, PNRC1, POC1A, PODN, PODNL1, POFUT3, POGK, POLB, POLD3, POLDIP3, POLG2, POLR1B, POLR1E, POLR2C, POLR2E, POLR2G, POLR3H,
POLRMT, POMC, POMP, POMT1, PON1, PON3, POP4, POPDC1, POR, POU2AF1, POU2AF2, POU2F2, POU3F2, POU4F2, PPA1, PPARA, PPARGC1A, PPDPFL, PPEF1, PPFIA4, PPFIBP1, PPFIBP2, PPIB, PPID, PPIE,
PPIG, PPM1A, PPM1B, PPM1D, PPM1J, PPM1K, PPP1CB, PPP1CC, PPP1R12C, PPP1R13B, PPP1R14C, PPP1R14D, PPP1R17, PPP1R1A, PPP1R1B, PPP1R2, PPP1R21, PPP1R3C, PPP1R3E, PPP2CA, PPP2R1B, PPP2R2D, PPP2R3A, PPP2R3B, PPP2R5C,
PPP3CB, PPP4R2, PPP6R2, PPP6R3, PPRC1, PPY, PRAMEF7, PRCC, PRDM1, PRDM10, PRDM11, PRDM13, PRDM2, PRDM4, PRDM5, PRDM8, PRDX1, PRDX2, PRDX4, PRELID3A, PRELP, PREX1, PRF1, PRICKLE1, PRICKLE3,
PRIM1, PRIM2, PRIMA1, PRKAB1, PRKACA, PRKACG, PRKAR2A, PRKCA, PRKCB, PRKCD, PRKCH, PRKCI, PRKCQ, PRKCZ, PRKG2, PRKRIP1, PRLH, PRLR, PRM1, PRMT1, PRMT5, PRMT8, PRNP, PROC, PROCR,
PROK1, PROK2, PROKR1, PROKR2, PROM2, PROP1, PRPF18, PRPF39, PRPF8, PRPS1, PRPSAP2, PRR14, PRR14L, PRR18, PRR23C, PRR30, PRRC1, PRRC2A, PRRC2C, PRRG3, PRSS1, PRSS16, PRSS2, PRSS21, PRSS3,
PRSS35, PRSS42P, PRSS48, PRSS50, PRTFDC1, PRUNE2, PRX, PRXL2B, PRXL2C, PSAP, PSD3, PSD4, PSEN1, PSKH1, PSMA1, PSMA4, PSMB3, PSMC3, PSMC3IP, PSMC4, PSMD3, PSMD7, PSMD9, PSME1, PSME3,
PSMF1, PSTK, PSTPIP1, PSTPIP2, PTAFR, PTCHD3, PTF1A, PTGDR, PTGDR2, PTGER1, PTGER3, PTGER4, PTGES, PTGES3, PTGFR, PTGIR, PTGIS, PTGR2, PTK2B, PTK7, PTN, PTP4A3, PTPDC1, PTPN13, PTPN14,
PTPN18, PTPN2, PTPN23, PTPN6, PTPN7, PTPRA, PTPRB, PTPRE, PTPRH, PTPRN2, PTPRS, PTPRT, PTPRU, PVALB, PWP1, PWWP3B, PXT1, PXYLP1, PYCARD, PYCR1, PYGM, PYROXD1, PYROXD2, QARS1, QDPR,
QNG1, QPCT, QRFP, QRSL1, QSOX2, QTRT1, R3HCC1L, R3HDML, RAB11FIP1, RAB11FIP4, RAB13, RAB15, RAB19, RAB27B, RAB28, RAB29, RAB30, RAB31, RAB32, RAB39A, RAB3B, RAB3C, RAB3D, RAB3GAP1, RAB3IL1,
RAB40B, RAB41, RAB4B, RAB5B, RAB5C, RAB5IF, RAB6B, RABEP2, RABGAP1, RABGGTA, RABL3, RAD23B, RAD50, RAD51, RAD54L, RAD9A, RAE1, RAET1E, RAET1L, RAG1, RAI1, RAI14, RAI2, RALBP1, RALGAPB,
RAMAC, RAMP1, RAMP2, RANBP17, RANBP3L, RANBP6, RANGRF, RAP1A, RAP2B, RAPGEF1, RAPGEF6, RAPH1, RAPSN, RARA, RARG, RARRES1, RASA1, RASA2, RASAL2, RASD2, RASGEF1C, RASGRF1, RASGRP4, RASL10B, RASL11A,
RASL12, RASSF2, RASSF3, RASSF5, RASSF9, RAVER1, RB1, RB1CC1, RBBP6, RBBP8, RBBP9, RBFA, RBFOX1, RBL1, RBM12B, RBM14, RBM15, RBM15B, RBM23, RBM25, RBM28, RBM33, RBM4, RBM47, RBM5,
RBM8A, RBMS2, RBMS3, RBMX, RBP2, RBP4, RBPMS, RCAN1, RCAN2, RCAN3, RCN2, RCOR1, RCSD1, RCVRN, RDH11, RDH12, RDH14, RDX, REC8, REDIC1, REEP4, REEP5, REG1A, REG4, REL,
RELT, REN, RENBP, REP15, RERG, RERGL, RET, RETNLB, RFC2, RFESD, RFFL, RFLNA, RFLNB, RFPL1, RFT1, RFWD3, RFX4, RFX6, RGL4, RGMB, RGPD5, RGS10, RGS12, RGS16, RGS17,
RGS22, RGS3, RGS4, RGS7, RGS7BP, RGS9, RGSL1, RHBDD2, RHBDF2, RHBDL2, RHBDL3, RHBG, RHCE, RHCG, RHD, RHEX, RHO, RHOC, RHOF, RHOH, RHOJ, RHOT1, RHOU, RIF1, RILP,
RIMBP2, RIMBP3, RIMS4, RIN2, RINT1, RIOK2, RIOK3, RIOX2, RIPK3, RIPK4, RIPOR2, RIPOR3, RIPPLY2, RLF, RLIM, RMDN2, RNASE1, RNASE13, RNASE4, RNASE7, RNASE8, RNASE9, RNASEH2A, RNASEL, RND1,
RNF103, RNF112, RNF121, RNF122, RNF125, RNF128, RNF13, RNF135, RNF139, RNF144A, RNF145, RNF149, RNF150, RNF152, RNF157, RNF180, RNF183, RNF186, RNF20, RNF213, RNF216, RNF220, RNF26, RNF39, RNF6,
RNF7, RNPEP, ROBO1, ROBO2, ROBO3, ROCK2, ROR1, ROR2, RORA, RP1L1, RPA2, RPAP1, RPF1, RPF2, RPGR, RPGRIP1L, RPH3A, RPH3AL, RPIA, RPL10A, RPL13A, RPL17, RPL22, RPL23, RPL24,
RPL26, RPL27, RPL27A, RPL30, RPL31, RPL35, RPL36A, RPL38, RPL39, RPL7L1, RPLP1, RPP14, RPP21, RPP30, RPRD2, RPS10, RPS12, RPS13, RPS14, RPS15, RPS16, RPS17, RPS27, RPS3, RPS3A,
RPS6KA5, RPS6KC1, RPS7, RPS8, RPTOR, RPUSD4, RRAD, RRAGB, RRAGC, RRAS, RRAS2, RRBP1, RREB1, RRM2, RRM2B, RRP1, RRP15, RRP36, RRP7A, RRS1, RSAD1, RSAD2, RSL1D1, RSPH3, RSPH4A,
RSPH9, RSPO4, RSRP1, RSU1, RTEL1, RTKN2, RTL3, RTL8C, RTL9, RTN1, RTN2, RTRAF, RTTN, RUFY1, RUNX1, RUVBL1, RWDD1, RXFP4, RXRG, RYBP, RYK, RYR3, S100A10, S100A11, S100A12,
S100A16, S100A2, S100A3, S100A4, S100A5, S100A6, S100A7, S100A7A, S100A8, S100B, S100Z, S1PR1, S1PR5, SACK1A, SACK1B, SACK1D, SACK1F, SACM1L, SACS, SAE1, SALL2, SAMD12, SAMD4B, SAMTOR, SAPCD1,
SARS1, SAT1, SATL1, SAXO1, SAXO4, SAXO6, SAYSD1, SBK1, SBSN, SBSPON, SCAF8, SCAMP2, SCAMP3, SCAMP5, SCAND1, SCAND3, SCAP, SCARA5, SCD, SCD5, SCEL, SCG3, SCGB1A1, SCGB1C1, SCGB1D1,
SCGB1D4, SCGB2A1, SCGN, SCN11A, SCN2B, SCN3B, SCN4A, SCN5A, SCNN1A, SCNN1B, SCNN1G, SCOC, SCP2, SCPEP1, SCRIB, SCUBE2, SCUBE3, SCYL3, SDC2, SDC4, SDCBP, SDHAF3, SDHAF4, SDHB, SDK2,
SDR39U1, SDR9C7, SEC11C, SEC14L2, SEC22B, SEC23A, SEC24D, SEC62, SEL1L, SELENBP1, SELENOH, SELENOK, SELENON, SELL, SEM1, SEMA3A, SEMA3F, SEMA4D, SEMA4G, SEMA6A, SEMA6D, SEMA7A, SEMG2, SENP1, SENP2,
SENP3, SENP5, SEPTIN3, SEPTIN8, SERF2, SERGEF, SERP2, SERPINA1, SERPINA10, SERPINA12, SERPINA4, SERPINA6, SERPINB13, SERPINB5, SERPINB6, SERPINB7, SERPINE1, SERPINF2, SERTAD3, SESN2, SESN3, SESTD1, SET, SETBP1, SETD1A,
SETD2, SETD4, SETD7, SETDB1, SETMAR, SEZ6, SF3A3, SF3B6, SFR1, SFRP2, SFRP5, SFSWAP, SFTA2, SFTPA1, SFTPA2, SFTPB, SFTPC, SFXN4, SFXN5, SGCE, SGK2, SGK3, SGO1, SGO2, SGPL1,
SH2B3, SH2D3A, SH2D3C, SH2D4A, SH2D4B, SH2D6, SH3BGRL3, SH3BP2, SH3BP5L, SH3GL2, SH3GL3, SH3GLB2, SH3KBP1, SH3PXD2A, SH3PXD2B, SH3TC1, SH3TC2, SHANK2, SHC3, SHCBP1L, SHFL, SHKBP1, SHMT2, SHOX2, SHROOM1,
SHROOM4, SIAH1, SIGLEC1, SIGLEC11, SIGLEC5, SIGLEC9, SIGMAR1, SIK2, SIK3, SIL1, SIM1, SIMC1, SIN3A, SINHCAF, SIPA1L2, SIRPG, SIRT6, SIRT7, SIX2, SIX5, SIX6, SKA1, SKOR1, SKP1, SKP2,
SLA, SLA2, SLAMF1, SLAMF9, SLC10A1, SLC10A6, SLC11A2, SLC12A3, SLC13A2, SLC13A4, SLC13A5, SLC14A1, SLC15A4, SLC16A10, SLC16A14, SLC16A4, SLC16A5, SLC16A8, SLC17A2, SLC17A3, SLC17A5, SLC17A6, SLC17A7, SLC17A9, SLC19A2,
SLC19A3, SLC1A1, SLC1A2, SLC1A4, SLC1A7, SLC20A1, SLC22A11, SLC22A13, SLC22A14, SLC22A17, SLC22A2, SLC22A5, SLC22A7, SLC23A2, SLC23A3, SLC24A1, SLC24A2, SLC24A3, SLC25A14, SLC25A18, SLC25A19, SLC25A2, SLC25A23, SLC25A24, SLC25A28,
SLC25A31, SLC25A35, SLC25A36, SLC25A4, SLC25A41, SLC25A42, SLC25A44, SLC25A51, SLC25A53, SLC26A2, SLC26A5, SLC26A9, SLC27A1, SLC27A3, SLC28A1, SLC29A1, SLC29A4, SLC2A10, SLC2A11, SLC2A13, SLC2A2, SLC2A4, SLC2A5, SLC2A8, SLC2A9,
SLC30A1, SLC30A10, SLC30A3, SLC31A2, SLC32A1, SLC33A2, SLC34A1, SLC34A2, SLC35A3, SLC35B1, SLC35B2, SLC35B3, SLC35D2, SLC35D3, SLC35E1, SLC35F2, SLC35G2, SLC36A2, SLC36A3, SLC37A3, SLC38A2, SLC38A4, SLC39A10, SLC39A11, SLC39A12,
SLC39A13, SLC39A3, SLC39A5, SLC40A1, SLC43A3, SLC44A1, SLC44A4, SLC46A2, SLC47A2, SLC48A1, SLC4A5, SLC4A8, SLC50A1, SLC52A3, SLC5A1, SLC5A2, SLC5A7, SLC60A1, SLC60A2, SLC61A1, SLC67A1-AS, SLC68A1, SLC6A1, SLC6A11, SLC6A13,
SLC6A15, SLC6A16, SLC6A17, SLC6A18, SLC6A2, SLC6A20, SLC6A4, SLC6A7, SLC6A9, SLC7A1, SLC7A2, SLC7A6, SLC7A7, SLC7A8, SLC7A9, SLC8A3, SLC9A6, SLC9A7, SLCO1C1, SLCO2B1, SLCO3A1, SLFN11, SLFNL1, SLIT1, SLIT3,
SLITRK1, SLITRK3, SLITRK4, SLMAP, SLTM, SMAD1, SMAD3, SMAD9, SMARCA1, SMARCA5, SMARCC2, SMARCD2, SMARCD3, SMC2, SMCP, SMDT1, SMG7, SMG8, SMG9, SMIM11, SMIM14, SMIM43, SMIM7, SMIM8, SMN1,
SMO, SMOX, SMPD4, SMPDL3A, SMTN, SMUG1, SMURF1, SMYD1, SNAI3, SNAP25, SNAP29, SNAPC1, SNAPC5, SNAPIN, SNCA, SNCAIP, SNCB, SNF8, SNRPB2, SNRPC, SNRPF, SNTB1, SNTB2, SNTG1, SNUPN,
SNX12, SNX15, SNX20, SNX22, SNX32, SNX9, SOAT1, SOCS1, SOCS7, SOD3, SORBS1, SORBS2, SORBS3, SORCS2, SOS1, SOS2, SOST, SOWAHB, SOX10, SOX11, SOX13, SOX14, SOX15, SOX2, SOX30,
SOX5, SP1, SP140, SP4, SP6, SP7, SP8, SPACA1, SPACA3, SPAG1, SPAG11A, SPAG11B, SPAG17, SPAG5, SPAG7, SPAG9, SPARC, SPATA13, SPATA20, SPATA3, SPATA31G1, SPATA4, SPATA6, SPC24, SPDEF,
SPDL1, SPDYC, SPECC1, SPEF1, SPEF2, SPEM1, SPEM2, SPG7, SPIN2A, SPIN3, SPINK4, SPINT1, SPIRE2, SPMIP3, SPMIP5, SPMIP6, SPMIP9, SPN, SPNS3, SPO11, SPOCK1, SPOP, SPR, SPRED1, SPRR1A,
SPRR2B, SPRR3, SPRY1, SPRY4, SPRYD4, SPSB4, SPTAN1, SPTB, SPTBN1, SPTBN2, SPTLC1, SPTLC2, SPTY2D1, SPZ1, SQOR, SRA1, SRCAP, SRCIN1, SRD5A2, SREBF1, SRFBP1, SRGAP3, SRP19, SRPK1, SRPK2,
SRPX2, SRRM2, SRRM4, SRSF1, SRSF10, SRSF3, SRSF7, SSBP2, SSH2, SSPN, SSR2, SST, SSX1, SSX2, SSX3, SSX5, SSX7, ST13, ST14, ST3GAL1, ST3GAL2, ST3GAL3, ST3GAL5, ST3GAL6, ST6GAL1,
ST6GALNAC1, ST8SIA2, ST8SIA4, STAB2, STAC, STAC2, STAM2, STAMBPL1, STAP2, STARD13, STARD5, STBD1, STH, STIL, STIM1, STIM2, STING1, STK17A, STK24, STK31, STK32B, STK32C, STK38, STK40, STMN1,
STMN2, STN1, STOML2, STON1, STON2, STOX2, STPG1, STPG4, STRIP1, STRIP2, STRN, STT3A, STX17, STX18, STX2, STX4, STX5, STYX, SUCLG1, SULF1, SULT1A3, SULT1A4, SULT1B1, SULT1C2, SULT2A1,
SULT2B1, SUMO1, SUMO2, SUMO3, SUOX, SUPT4H1, SUSD6, SUV39H1, SUV39H2, SV2A, SV2B, SVIL, SYCP1, SYF2, SYNC, SYNE2, SYNE3, SYNGR1, SYNJ2BP, SYNPO, SYPL1, SYPL2, SYS1, SYT10, SYT12,
SYT16, SYT2, SYT5, SYT7, SYTL1, SYTL3, SZT2, TAAR6, TAAR8, TAC1, TAC3, TAC4, TACC2, TACR1, TACSTD2, TADA1, TAF10, TAF12, TAF1A, TAF4, TAF6L, TAF8, TAF9B, TAFA4, TAGLN,
TAGLN2, TAGLN3, TAL2, TAMM41, TAOK2, TAPBPL, TARS3, TAS1R2, TAS1R3, TAS2R38, TAS2R4, TAS2R40, TAS2R41, TAS2R5, TASP1, TAT, TAX1BP1, TBC1D10A, TBC1D10B, TBC1D14, TBC1D15, TBC1D21, TBC1D22A, TBC1D23, TBC1D28,
TBC1D2B, TBC1D31, TBC1D32, TBC1D5, TBC1D7, TBC1D8, TBL3, TBR1, TBX15, TBX19, TBX5, TBXT, TCAF2, TCAP, TCEA2, TCEAL2, TCEAL4, TCEAL7, TCEAL9, TCERG1, TCF15, TCF23, TCF3, TCF4, TCIM,
TCIRG1, TCL1B, TCN2, TCOF1, TCP11, TCP11L2, TDRD6, TDRKH, TEAD4, TECTA, TECTB, TEDC1, TEDC2, TEDDM1, TEFM, TEKT2, TEKT3, TEKTL1, TENT5A, TENT5C, TEP1, TESC, TESK1, TESMIN, TEX10,
TEX11, TEX29, TEX35, TEX44, TEX47, TEX9, TFB1M, TFEB, TFF1, TFIP11, TFR2, TGFB3, TGFBI, TGIF2, TGIF2LX, TGIF2LY, TGM3, TGM6, THAP12, THAP3, THAP9, THBS1, THEM4, THEM5, THEMIS2,
THOC5, THRAP3, THSD4, THTPA, THUMPD2, TIAM1, TICRR, TIGAR, TIGD2, TIGD3, TIMD4, TIMM10B, TIMM22, TIMM44, TIMM8A, TIMMDC1, TIMP1, TIMP3, TIMP4, TINAGL1, TINF2, TIPARP, TIPE3, TIPIN, TIPRL,
TJAP1, TJP2, TLCD3B, TLCD4, TLDC2, TLE1, TLE2, TLE4, TLE6, TLK2, TLL2, TLN2, TLNRD1, TLR3, TLR5, TLR9, TLX1, TM4SF19, TM7SF2, TM7SF3, TM9SF2, TM9SF4, TMA16, TMA7, TMBIM1,
TMC5, TMC6, TMCC2, TMCO2, TMCO4, TMED1, TMED2, TMED3, TMED4, TMED6, TMED9, TMEFF2, TMEM100, TMEM105, TMEM106A, TMEM106B, TMEM106C, TMEM107, TMEM108, TMEM109, TMEM119, TMEM121, TMEM125, TMEM126B, TMEM140,
TMEM144, TMEM145, TMEM14A, TMEM14B, TMEM14C, TMEM151B, TMEM158, TMEM160, TMEM161A, TMEM163, TMEM168, TMEM178A, TMEM183A, TMEM184B, TMEM184C, TMEM185A, TMEM196, TMEM200A, TMEM214, TMEM216, TMEM222, TMEM225, TMEM229B, TMEM230, TMEM237,
TMEM242, TMEM243, TMEM252, TMEM254, TMEM255A, TMEM259, TMEM260, TMEM263, TMEM270, TMEM31, TMEM38B, TMEM39A, TMEM39B, TMEM40, TMEM41A, TMEM45B, TMEM50A, TMEM61, TMEM65, TMEM67, TMEM69, TMEM71, TMEM79, TMEM86A, TMEM87B,
TMEM9, TMEM92, TMEM94, TMOD2, TMOD3, TMPRSS11D, TMPRSS12, TMPRSS13, TMPRSS2, TMPRSS3, TMPRSS4, TMPRSS5, TMPRSS9, TMSB10, TMSB15A, TMSB15B, TMT1A, TMTC4, TNC, TNF, TNFAIP1, TNFAIP2, TNFAIP8, TNFRSF11A, TNFRSF19,
TNFRSF8, TNFSF10, TNFSF13, TNFSF8, TNIP1, TNKS, TNN, TNNI1, TNNT2, TNNT3, TNP2, TNPO3, TNR, TNRC6B, TNS2, TNS3, TNS4, TNXB, TOB2, TOMM70, TOP2A, TOP2B, TOPBP1, TOPORS, TOR1AIP2,
TOR4A, TOX, TP53I11, TP53INP1, TP53RK, TP53TG5, TPD52L2, TPD52L3, TPGS1, TPH1, TPH2, TPM1, TPM2, TPO, TPP1, TPPP, TPRG1, TPRKB, TPST1, TRA2A, TRAF1, TRAF3IP2, TRAF3IP3, TRAF5, TRAIP,
TRAJ28, TRAM1L1, TRAP1, TRAPPC14, TRAPPC3, TRARG1, TRAT1, TREML1, TREML4, TRIL, TRIM13, TRIM16, TRIM26, TRIM29, TRIM34, TRIM38, TRIM40, TRIM41, TRIM50, TRIM54, TRIM59, TRIM61, TRIM62, TRIM67, TRIM68,
TRIM69, TRIM7, TRIM72, TRIML1, TRIML2, TRIOBP, TRIP10, TRIP11, TRMT1, TRMT10B, TRMT11, TRMT61B, TRNT1, TRO, TROAP, TRPC4, TRPC4AP, TRPC6, TRPC7, TRPM1, TRPM3, TRPM4, TRPV1, TRPV5, TSC22D3,
TSC22D4, TSGA10IP, TSHZ1, TSHZ3, TSKU, TSLIG2, TSNAX, TSPAN1, TSPAN10, TSPAN13, TSPAN15, TSPAN17, TSPAN18, TSPAN3, TSPAN5, TSPAN6, TSPAN7, TSPEAR, TSPYL5, TSPYL6, TSSC4, TSSK2, TTC1, TTC12, TTC14,
TTC17, TTC21B, TTC32, TTC4, TTC5, TTC7A, TTC8, TTC9B, TTF2, TTLL1, TTLL11, TTLL2, TTLL3, TTPA, TTPAL, TTYH2, TUB, TUBB1, TUBB4B, TUT1, TVP23B, TVP23C, TWF2, TXLNB, TXLNG,
TXNDC2, TXNDC8, TXNIP, TXNL1, TXNRD3, TYMS, TYRP1, U2AF1, U2AF2, UACA, UBA1, UBA3, UBA6, UBA7, UBAC1, UBALD2, UBAP2, UBD, UBE2E3, UBE2G2, UBE2L6, UBE2M, UBE2N, UBE2S, UBE2T,
UBE2V1, UBE2Z, UBE4A, UBE4B, UBL4A, UBL4B, UBLCP1, UBQLN1, UBQLNL, UBR2, UBXN10, UBXN11, UBXN8, UCHL1, UCK2, UCMA, UCN2, UCN3, UCP1, UEVLD, UFC1, UFM1, UFSP2, UGP2, UGT1A4,
UGT1A5, UGT1A6, UGT1A9, UGT2B4, UHRF2, UMODL1, UMPS, UNC45B, UNC5B, UNG, UNKL, UPF2, UPF3B, UPK1A, UPK1B, UPP1, UPP2, UQCC1, UQCC2, UQCRB, UQCRC2, URM1, USF1, USH1C, USO1,
USP1, USP11, USP18, USP19, USP2, USP21, USP28, USP3, USP30, USP32, USP4, USP44, USP6, USP9X, UTP11, UTP14C, UTP25, UTP3, UTP4, UTP6, UTS2R, UVSSA, UXT, VAMP1, VAMP3,
VANGL2, VARS2, VASH2, VAV3, VAX2, VBP1, VCAN, VCF2, VCPIP1, VEGFA, VEGFC, VENTX, VGF, VGLL2, VHL, VILL, VLDLR, VOPP1, VPREB3, VPS11, VPS13A, VPS13B, VPS18, VPS25, VPS26C,
VPS35L, VPS37B, VPS41, VPS4A, VPS4B, VPS50, VPS51, VPS8, VRK2, VSIG1, VSIG2, VSIG4, VSNL1, VSTM2A, VSTM2L, VSX1, VTCN1, VWA3B, VWA5B1, VWA8, VWF, WARS2, WASHC1, WBP1, WDFY3,
WDFY4, WDR1, WDR11, WDR17, WDR19, WDR31, WDR33, WDR35, WDR45, WDR45B, WDR46, WDR47, WDR5, WDR54, WDR55, WDR59, WDR86, WDR89, WDR90, WFDC12, WFDC13, WFDC2, WFDC5, WFDC6, WFDC9,
WFIKKN2, WIF1, WIPI2, WNT1, WNT10A, WNT11, WNT16, WNT2B, WNT3A, WNT4, WNT5B, WNT9B, WSB1, WSCD1, WTAP, WWOX, WWP2, WWTR1, XAF1, XAGE2, XAGE3, XAGE5, XBP1, XDH, XKR7,
XPNPEP1, XPNPEP2, XPO6, XPO7, XRCC1, XRCC5, XYLB, XYLT2, YAF2, YARS2, YBX1, YEATS4, YES1, YIF1B, YIPF1, YIPF4, YTHDF1, YWHAH, YWHAQ, YWHAZ, ZBED2, ZBTB14, ZBTB16, ZBTB17, ZBTB21,
ZBTB26, ZBTB3, ZBTB32, ZBTB9, ZC2HC1A, ZC3H14, ZC3H3, ZC3H7A, ZCCHC10, ZCCHC13, ZCCHC14, ZCCHC2, ZCCHC3, ZDHHC11, ZDHHC12, ZDHHC13, ZDHHC14, ZDHHC20, ZDHHC22, ZDHHC5, ZFAND1, ZFAND3, ZFAND4, ZFAT, ZFHX2,
ZFHX3, ZFP28, ZFP30, ZFP36, ZFP42, ZFPM1, ZFYVE1, ZFYVE28, ZG16, ZHX3, ZIC3, ZIC5, ZIK1, ZKSCAN1, ZKSCAN3, ZKSCAN4, ZKSCAN5, ZKSCAN7, ZMAT2, ZMAT3, ZMAT4, ZMYM3, ZMYND11, ZMYND8, ZNF100,
ZNF112, ZNF132, ZNF135, ZNF146, ZNF165, ZNF169, ZNF17, ZNF175, ZNF18, ZNF181, ZNF184, ZNF19, ZNF2, ZNF20, ZNF212, ZNF214, ZNF215, ZNF217, ZNF222, ZNF226, ZNF227, ZNF23, ZNF233, ZNF235, ZNF236,
ZNF239, ZNF24, ZNF248, ZNF264, ZNF266, ZNF268, ZNF273, ZNF282, ZNF284, ZNF3, ZNF300, ZNF322, ZNF326, ZNF331, ZNF333, ZNF335, ZNF33A, ZNF33B, ZNF341, ZNF345, ZNF350, ZNF354B, ZNF37A, ZNF382, ZNF384,
ZNF385A, ZNF385B, ZNF394, ZNF414, ZNF417, ZNF420, ZNF423, ZNF428, ZNF432, ZNF440, ZNF444, ZNF446, ZNF461, ZNF470, ZNF48, ZNF483, ZNF485, ZNF500, ZNF501, ZNF503, ZNF507, ZNF512, ZNF513, ZNF514, ZNF518B,
ZNF524, ZNF547, ZNF549, ZNF550, ZNF556, ZNF557, ZNF558, ZNF565, ZNF566, ZNF567, ZNF571, ZNF574, ZNF575, ZNF577, ZNF582, ZNF585B, ZNF587, ZNF592, ZNF593, ZNF597, ZNF598, ZNF599, ZNF610, ZNF613, ZNF614,
ZNF615, ZNF616, ZNF620, ZNF621, ZNF623, ZNF630, ZNF648, ZNF649, ZNF655, ZNF658, ZNF660, ZNF665, ZNF667, ZNF671, ZNF679, ZNF683, ZNF684, ZNF689, ZNF692, ZNF7, ZNF700, ZNF704, ZNF706, ZNF710, ZNF749,
ZNF76, ZNF761, ZNF764, ZNF768, ZNF772, ZNF773, ZNF776, ZNF777, ZNF780A, ZNF780B, ZNF784, ZNF785, ZNF792, ZNF804B, ZNF83, ZNF839, ZNF85, ZNHIT2, ZNHIT3, ZNRF4, ZP1, ZP4, ZRSR2, ZSCAN21, ZSCAN22,
ZSCAN25, ZSCAN31, ZSCAN4, ZSCAN5A, ZSWIM1, ZSWIM2, ZSWIM4, ZSWIM8, ZW10, ZXDA, ZXDB, ZXDC, ZZZ3
